Gene group: Slc16 family of monocarboxylate transporters (SLC16)
Species: Drosophila melanogaster
Database: FlyBase gene groups
Identifier: FBgg0000669
Parent terms: subgroup of Transmembrane carrier proteins (SLC)

Members (16):
CG14195, CG8051, chk, CG8468, CG8028, CG13907, CG8034, CG10019, hrm, Mct1, CG14196, CG8389, kar, Targ, Sln, out
